Structure: pharyngeal nerve process
Species: Caenorhabditis elegans
Database: Alliance of Genome Resources curated wild-type expression
Identifier: WBbt:0005437
Parent terms: is a Anatomy; part of pharyngeal nerve

Genes expressed here (1):
- snt-1 (C2 domain-containing protein;Synaptotagmin-1): (Nematoda Life Stage, immunohistochemistry) PMID:8391930
